proteasome regulatory particle, lid subcomplex
Candida albicans SC5314, Gene Ontology annotations

The subcomplex of the proteasome regulatory particle that forms the peripheral lid, which is added on top of the base subcomplex.

Identifier: GO:0008541
Parent terms: is a protein-containing complex; part of proteasome regulatory particle
Aspect: cellular component
Evidence codes: IBA biological aspect of ancestor; IEA electronic annotation

Genes annotated directly (1):
- RPN10 (proteasome regulatory particle base subunit): part of, IEA

Genes annotated directly: part of, IBA (9):
CAALFM_C100820WA RPN11 RPN12 RPN13 RPN3 RPN5 RPN6 RPN8 RPN9
